ADRA2C (Homo sapiens): relations recorded in MSigDB transcription factor motif sets

ADRA2C has its expression controlled by FOXN1; GTF3A; HNF1A; JUN; LMO2; MYOD1; PAX2; REPIN1; TFAP2A; VDR; ZBTB14.